Organism: Homo sapiens
Source: RegNetwork

Targets (22):
CRY1 CRY2 CLOCK AHR BHLHE41 EPAS1 HIF1A CSNK1D UBE2I RORC PER2 PER1 NPAS2 NPAS4 RORA PER3 HLF NR1D1 RORB CSNK1E HSP90AA1 BHLHE40

Regulator: ARNTL (basic helix-loop-helix ARNT like 1)
